Organism: Rattus norvegicus
Source: miEAA, miRWalk GO mature

microRNAs (4):
- rno-miR-206-3p
- rno-miR-320-3p
- rno-miR-494-3p
- rno-miR-1-3p

microRNA set: GO0060426 lung vasculature development
